Organism: Homo sapiens
Source: Harmonizome dataset GO Biological Process Annotations 2015
Set type: biological process

Genes (100):
AAMP, ACVRL1, ADGRA2, AGT, AGTR2, AKT1, ALOX12, AMOTL1, ANGPT1, ANGPT2, ANGPT4, ANXA3, APOE, APOH, BCAR1, BCAS3, BMP10, BMP4, BMPER, BMPR2, CCBE1, CIB1, CRIPTO, CSNK2B, CXCL13,
DAB2IP, DLL4, EDN1, EFNA1, EMP2, EPHA2, ETS1, FGF1, FGF16, FGF18, FGF2, FGF4, FLT4, FOXC2, FOXP1, GATA3, GDF2, GPLD1, HDAC5, HDAC7, HDAC9, HMGB1, HRG, HSPB1, ITGB1BP1,
ITGB3, KDR, KLF4, KRIT1, MAP2K5, MAPK14, MET, MMRN2, NF1, NOTCH1, NR2E1, NR2F2, NRP1, NRP2, PDCD10, PDCD6, PDGFB, PDPK1, PLCG1, PRCP, PRKCA, PRKD1, PRKD2, PROX1, PTGS2,
PTK2, PTK2B, PTPRM, RGCC, SASH1, SCARB1, SEMA4A, SEMA5A, SERPINF1, SH3BGRL3, SLIT2, SP100, SPARC, SRPX2, STC1, SVBP, TEK, TGFB1, THBS1, VASH1, VEGFA, VEGFC, WNT5A, WNT7A, ZNF580

Gene set: regulation of endothelial cell migration
Any process that modulates the rate, frequency, or extent of the orderly movement of an endothelial cell into the extracellular matrix to form an endothelium. (Gene Ontology, GO_0010594)
Link: http://amigo.geneontology.org/amigo/term/GO:0010594
